Gene set: adducin
Organism: Homo sapiens
Source: Harmonizome dataset GeneRIF Biological Term Annotations
Set type: biological term
Association: gene-biological term associations from literature-supported statements describing functions of genes
Measurement: association by literature curation

Genes (9):
- ADD2 (adducin 2)
- SPTBN2 (spectrin beta, non-erythrocytic 2)
- PRKCD (protein kinase C delta)
- SPTA1 (spectrin alpha, erythrocytic 1)
- EPB41 (erythrocyte membrane protein band 4.1)
- GNAS (GNAS complex locus)
- ADD1 (adducin 1)
- SPTAN1 (spectrin alpha, non-erythrocytic 1)
- RFX1 (regulatory factor X1)
